Organism: Canis lupus familiaris
Source: Gene Ontology annotations
Aspect: cellular component
Evidence codes: IBA biological aspect of ancestor; IEA electronic annotation

Genes annotated directly (1):
- SUZ12 (SUZ12 polycomb repressive complex 2 subunit): part of, IBA; IEA

Genes annotated directly: part of, IEA (4):
- SUV39H1 (SUV39H1 histone lysine methyltransferase)
- YY1 (YY1 transcription factor)
- RRP8 (ribosomal RNA processing 8)
- BAHD1 (bromo adjacent homology domain containing 1)

Further genes annotated to more specific terms (3):
TASOR, MPHOSPH8, TASOR2

GO term: chromatin silencing complex
Any protein complex that mediates changes in chromatin structure that result in transcriptional silencing.
Identifier: GO:0005677
Parent terms: is a nuclear protein-containing complex
Child terms with annotated genes: eNoSc complex (1); HUSH complex (2); HUSH2 complex (2)
